Set: hair follicle development
Species: Homo sapiens
Database: Harmonizome dataset GO Biological Process Annotations 2015
Description: The process whose specific outcome is the progression of the hair follicle over time, from its formation to the mature structure. A hair follicle is a tube-like opening in the epidermis where the hair shaft develops and into which the sebaceous glands open. (Gene Ontology, GO_0001942)
Link: http://amigo.geneontology.org/amigo/term/GO:0001942
Set type: biological process

Genes (39):
- WNT10A (Wnt family member 10A)
- DBI (diazepam binding inhibitor, acyl-CoA binding protein)
- FOXN1 (forkhead box N1)
- PDGFA (platelet derived growth factor subunit A)
- ALX4 (ALX homeobox 4)
- DKK1 (dickkopf Wnt signaling pathway inhibitor 1)
- VANGL2 (VANGL planar cell polarity protein 2)
- APC (APC regulator of Wnt signaling pathway)
- TFAP2C (transcription factor AP-2 gamma)
- PSEN2 (presenilin 2)
- FZD3 (frizzled class receptor 3)
- SOX9 (SRY-box transcription factor 9)
- TGFB2 (transforming growth factor beta 2)
- ACVR1B (activin A receptor type 1B)
- SOX21 (SRY-box transcription factor 21)
- CD109 (CD109 molecule)
- ZDHHC21 (zDHHC palmitoyltransferase 21)
- TNFRSF19 (TNF receptor superfamily member 19)
- DNASE1L2 (deoxyribonuclease 1 like 2)
- INHBA (inhibin subunit beta A)
- AARS1 (alanyl-tRNA synthetase 1)
- KRT84 (keratin 84)
- LAMA5 (laminin subunit alpha 5)
- LDB2 (LIM domain binding 2)
- NSDHL (NAD(P) dependent 3-beta-hydroxysteroid dehydrogenase NSDHL)
- SAV1 (salvador family WW domain containing protein 1)
- FUZ (fuzzy planar cell polarity protein)
- EGFR (epidermal growth factor receptor)
- FZD6 (frizzled class receptor 6)
- SOX18 (SRY-box transcription factor 18)
- LDB1 (LIM domain binding 1)
- CELSR1 (cadherin EGF LAG seven-pass G-type receptor 1)
- DSG4 (desmoglein 4)
- EDARADD (EDAR associated via death domain)
- HOXC13 (homeobox C13)
- EDAR (ectodysplasin A receptor)
- APCDD1 (APC down-regulated 1)
- RELA (RELA proto-oncogene, NF-kB subunit)
- LRP4 (LDL receptor related protein 4)
